Set: GTEx Testis 20-29 vs 50-59
Species: Homo sapiens
Database: Enrichr library GTEx Aging Signatures 2021
Set type: genes differentially expressed between older and younger samples
Resource: https://gtexportal.org/

Up-regulated or higher (250):
AARSD1P1 ACP5 ACTA2-AS1 ACTBP12 AHCYP7 AMD1P1 APCDD1L-DT ARHGAP44-AS1 ART4 BECN2 BGN BHLHA9 BMPR1AP1 BNIP3P36 BRDTP1 BST2 C11orf21 C16orf89 C1QC C1QTNF7 CASP12 CBLN4 CBS CCL19 CD69
CDH11 CLDN25 CLEC4E CMKLR1 CNOT4P1 COL4A2-AS1 COL4A6 COX4I1P2 CPA3 CXCL13 CXCL14 CXCR5 DAOA-AS1 DGAT2L6 DPRXP6 EDA2R EGFR-AS1 EIF1AX-AS1 EIF5AP2 ERVV-2 F11 FAM138C FAM180A FAM180B FAM197Y8
FAM236C FCGR3A FCN1 FGF10 FLJ42393 FNDC9 GABRP GDF15 GOLGA2P1 GOLGA7B-DT GPR15 GREM2 GSX2 GXYLT1P6 GZMH H3P13 HAMP HBA2 HBB HCG17 HCG22 HLA-DQB1-AS1 HMGN1P9 HPGDS HSD3B2
HSP90AB5P HTRA1 IFI44 IFI44L IFNA6 IFNG IGFN1 IL22RA2 IL40 INTS6L-AS1 ITGAD ITGB2-AS1 KIF25-AS1 KIR2DL1 KIR2DL4 KLHDC8A KRT16P4 KRT18P37 KRT24 KRTAP21-1 LAG3 LAMC3 LCE1E LCNL1 LINC00028
LINC00676 LINC00924 LINC01108 LINC01287 LINC01310 LINC01444 LINC01497 LINC01591 LINC01615 LINC01668 LINC01877 LINC01898 LINC02075 LINC02237 LINC02349 LINC02356 LINC02539 LINC02620 LINC02712 LINC02716 LINC02898 LINC02909 LMO3 LMO7DN-IT1 LOC100129457
LOC100419356 LOC100419679 LOC100419786 LOC100419830 LOC100420540 LOC100421100 LOC100422382 LOC100422398 LOC100506422 LOC101927476 LOC101927727 LOC101927745 LOC101929586 LOC101929710 LOC102724719 LOC105371267 LOC105375166 LOC107985122 LOC107985432 LOC133332 LOC285453 LOC401442 LOC441887 LOC646870 LRRC14B
LTBP2 LY9 MAS1L MBL3P MEOX1 MFAP4 MFAP5 MIR124-2HG MMP26 MRGPRE MROCKI MRPL23-AS1 MTCO1P15 MTCO2P16 MTCO2P18 MYCBP2-AS2 MYL10 MYO16-AS1 MYOZ3 NACA3P NDUFA9P1 NOX3 NPIPA7 NUTM2E OAS2
OBSCN-AS1 OPN4 OR10V2P OR11J5P OR1X1P OR4K7P OR5M11 OR5M8 OR5P4P OR6L2P OR7E12P OR7E2P P2RY12 P2RY13 PON1 PPIAP50 PRELP PRICKLE2-AS3 PRKX-AS1 PTCHD4 PTGDR RERG-AS1 RFPL4A RFPL4AL1 RGS13
RN7SKP97 RN7SL262P RN7SL754P RNA5SP530 RNF186 RNU6-564P RNU6-762P RNU6-967P RPL13AP17 RPL21P135 RPL21P46 RPL21P65 RPL23AP37 RPL27P11 RPL31P38 RPL34P22 RPL6P20 RPL6P6 RPL7P12 RPL9P32 RPS10P24 RPS24P17 RPS3AP37 RPS6P16 RPS7P12
RUFY4 SEPTIN7P10 SFRP2 SIGLEC17P SLAMF7 SLC14A1 SLC25A6P4 SLC6A14P1 SNORA29 SPANXC STEAP3-AS1 SYTL5 TBC1D3K THEMIS THOC7-AS1 TLR7 TM4SF18 TMEM92-AS1 TREM2 TRIM53AP TRIM9 TSTD3P TTTY7 VN1R11P ZFY-AS1

Down-regulated or lower (250):
AADAC, ACTG1P23, ADAM3A, AGGF1P8, APCS, APOBEC4, ASS1P14, BANCR, BANF2, BHLHA15, BMP10, C16orf78, CCAT2, CCDC148-AS1, CCL2, CCL26, CD200R1L, CELF2-AS2, CFHR1, CHI3L1, CNGB3, CPA5, CSN3, CTAGE13P, CTAGE16P,
CTAGE4, CTAGE8, CTAGE9, CYP2A7, DDX43P2, DEFB135, DSC1, DSG1-AS1, EEF1A1P16, EEF1B2P8, ELSPBP1, ENPP7P9, FAM133GP, FAM170B, FAM90A12, FAM99A, FAM99B, FGF14-AS1, FMO8P, FNDC8, GGTLC2, GJD4, GKN1, GPR151, GPR87,
GRM8-AS1, GSTM1, H1-8, IFNA21, IGF2BP2-AS1, IL1B, IL21, IL38, IZUMO3, KIRREL3-AS3, LCE2D, LECT2, LINC00112, LINC00113, LINC00208, LINC00254, LINC00273, LINC00382, LINC00445, LINC00524, LINC00705, LINC00911, LINC01040, LINC01235, LINC01241,
LINC01289, LINC01300, LINC01364, LINC01386, LINC01504, LINC01519, LINC01520, LINC01531, LINC01533, LINC01628, LINC01688, LINC01744, LINC01807, LINC01841, LINC01846, LINC01913, LINC01917, LINC02032, LINC02052, LINC02093, LINC02098, LINC02142, LINC02174, LINC02184, LINC02239,
LINC02269, LINC02271, LINC02304, LINC02305, LINC02314, LINC02355, LINC02400, LINC02425, LINC02430, LINC02443, LINC02465, LINC02466, LINC02483, LINC02494, LINC02509, LINC02529, LINC02540, LINC02639, LINC02669, LINC02702, LINC02742, LINC03041, LOC100127917, LOC100128610, LOC100288208,
LOC100419319, LOC100419806, LOC100420166, LOC100507464, LOC101927023, LOC101927131, LOC101927310, LOC101927450, LOC101928253, LOC101928733, LOC101928850, LOC101929528, LOC101930041, LOC102723536, LOC102723786, LOC102724434, LOC102724710, LOC102725191, LOC105370024, LOC105370531, LOC105370829, LOC105370954, LOC105372041, LOC105373524, LOC105375861,
LOC105375971, LOC105377448, LOC105379301, LOC117779438, LOC340512, LOC442172, LOC645397, LOC646071, LRRC52, MAGEA9, MAPK10-AS1, MIR548XHG, MTCO3P23, MTND5P32, MUC7, MYO5BP3, NAV2-AS5, NFIA-AS1, NOS2P4, NPM1P17, NPM1P52, OR10D3, OR13C4, OR4C3, OR4C6,
OR4F2P, OR4K1, OR4N4, OR4V1P, OR51S1, OR52N1, OR56B4, OR7E101P, OR7E108P, OR7E109P, OR7E158P, OR7E24, ORM1, P2RX1, PDYN, PHACTR2-AS1, PHOSPHO1, PIP, PLA2G2E, PPBPP2, PPIAP28, PRAMEF1, PRKG2-AS1, PRM1, PRNT,
PRSS59P, PTPRT-AS1, REG3G, RGS4, RHD, RN7SKP169, RNA5SP146, RNVU1-6, RNY4P36, ROR1-AS1, RORA-AS2, RPF2P2, RPL21P18, RPL21P50, RPL21P7, RPL7AP25, RPL7P13, RPS10P6, RPS14P7, SERPINA3, SLC22A24, SLC27A6, SLIT1-AS1, SNORA74D, SOD1P1,
SPATA3, SPATA42, SPP2, SPRR4, SUCLA2P2, TAAR2, TAAR3P, TAS2R16, TBC1D3F, TBC1D3H, TEKTL1, TEX36-AS1, TMEM132D-AS2, TMEM215, TNP1, TNP2, TREH, TRIM49, TRIM51CP, TSPAN16, UBD, UGT2B10, WFDC2, WTAPP1, ZP1
